Organism: Nakaseomyces glabratus CBS 138
Source: Gene Ontology annotations
Aspect: biological process
Evidence codes: IEA electronic annotation

Genes annotated directly (1):
- CAGL0E06468g: acts upstream of or within, IEA

GO term: L-lysine transmembrane export from vacuole
The directed movement of L-lysine out of the vacuole, across the vacuolar membrane.
Identifier: GO:0089707
Parent terms: is a amino acid transmembrane export from vacuole; is a L-lysine transmembrane transport
